Organism: Mus musculus
Source: Enrichr
Each entry lists genes associated with a phenotype.

## Decreased Susceptibility To Picornaviridae Infection MP:0020938
Genes: Trim29, Peli3, Plp1, Dmd, Mbp, CCL18, Oasl2

## Decreased Susceptibility To Atherosclerosis MP:0005341
Genes: Pla2g15, Shc1, Csf1, Tnfsf4, Hps4, Apoe, Spp1, Olr1

## Decreased Susceptibility To Autoimmune Disorder MP:0005351
Genes: Il4, Ltb4r1, Il13, Ifng, Sell, HLA-DQB1, Tnf

## Decreased Susceptibility To Chemically Induced Skin Inflammation MP:0012573
Genes: Cmtm4, Klk6, Ifnk, Card14, Zdhhc2, Pla1a

## Decreased Susceptibility To Fungal Infection MP:0005398
Genes: Il34, Aire, Cxcr2, Fibcd1, Ccr4, Lyst, S100a9

## Decreased Susceptibility To Graft Versus Host Disease MP:0005673
Genes: Inpp5d, Lrba, Tnfrsf8, Nfatc1, Tnfsf8, Mertk

## Decreased Susceptibility To Weight Loss MP:0010181
Genes: Klb, Nox4, Padi4, Havcr2, Ticam1, Tlr4, Il17rb

## Decreased Synaptic Glutamate Release MP:0004495
Genes: Snap25, Gdi1, Nrxn1, Adgrl1, Nos1, Slc17a8, Sstr1, Mapk8ip2

## Decreased Systemic Arterial Diastolic Blood Pressure MP:0006263
Genes: Rgs5, Cnnm2, Wrn, Calca, Stk39, REN, Agt, Cyp19a1

## Decreased Taurine Level MP:0030636
Genes: Slc6a6, Kcnj6, Ndufa1, Slc6a13, Cdo1, Rora

## Decreased Telomere Length MP:0030927
Genes: Dkc1, Tert, Tinf2, Pold3, Fancc, Neil2, Trp53

## Decreased Thoracic Vertebrae Number MP:0004648
Genes: Arl4d, Dusp4, Wnt3a, Kat6a, Fgfr1, Mllt3, Chtop

## Decreased Thyrotroph Cell Number MP:0008338
Genes: Prop1, Pou1f1, Smpd3, Pitx1, Pitx2, Wnt4

## Decreased Tibialis Anterior Weight MP:0009428
Genes: Apobec2, H6pd, Gars1, Selenon, Zfp106, Mtm1

## Decreased Tracheal Cartilage Ring Number MP:0004551
Genes: Wnt5a, Aldh1a2, Nkx2-1, Fstl1, Notum, Hoxa5

## Decreased Transforming Growth Factor Beta Level MP:0008838
Genes: Adam17, Spon1, Il1r1, Dtx1, Misp, Msmp, Cd44

## Decreased Triiodothyronine Level MP:0005473
Genes: Trhr, Ghr, Smpd3, Slc16a2, Slco1c1, Runx2

## Decreased Trophoblast Glycogen Cell Number MP:0012109
Genes: Ptp4a2, Csf2, Alkbh1, Akt1, Slc38a4, Dlk1

## Decreased Type I Pneumocyte Number MP:0010816
Genes: Snx5, Emb, Wfdc2, Wnt7b, Fstl1, Nr3c1

## Decreased Unsaturated Fatty Acids Level MP:0005285
Genes: Elovl2, Scd1, Dgat2, Pla2g2d, Sgms1, Fads2, Mfsd2a, Slc27a5

## Decreased Urine Urea Nitrogen Level MP:0011467
Genes: Slc14a1, Cltrn, Akr1b1, Slc25a23, Slc38a3, Jak1, Adcy6

## Decreased Vascular Endothelial Cell Number MP:0006057
Genes: Crebbp, Pald1, Nos3, Bcl2, Ptpn12, Vegfa, Git1, Qki

## Decreased Vascular Endothelial Cell Proliferation MP:0020316
Genes: H2ax, Anxa1, Sdc2, Hprt1, Nrarp, Rac2, Adamts7, Git1

## Decreased Vestibular Hair Cell Stereocilia Number MP:0004517
Genes: Atf2, Bmp4, Cib3, Itga8, Otog, Cib2, Myo7a

## Decreased Volumetric Bone Mineral Density MP:0013616
Genes: Ghrhr, Scube2, Chsy1, Esr1, Esr2, Fgf23, Runx2

## Decreased White Fat Cell Lipid Droplet Size MP:0009122
Genes: Reep1, Lpin1, Cav1, Zbtb22, Lnpep, Lclat1, Pck1

## Deformed Nails MP:0000580
Genes: En1, Hr, Lrp4, Dsg4, Msx2, Hoxc13, Foxn1

## Delaminated Purkinje Cell Layer MP:0000884
Genes: Kcnj6, Reln, Mthfr, Msx2, Cdk5r1, Rora

## Delayed Axon Extension MP:0002946
Genes: Nrn1, Arfgef1, Stmn2, Cdk14, Ephb2, Syn3, Zfyve26

## Delayed Brain Development MP:0001889
Genes: Ncoa6, Pex5, Dlc1, Smg1, Ccnf, Eloa, Pafah1b1, Cdk13

## Delayed Chondrocyte Differentiation MP:0014106
Genes: Adamts17, Pkdcc, Cyp26b1, Chsy1, Ror2, Disp1, Kdm6b

## Delayed Chorioallantoic Fusion MP:0009656
Genes: Stk11, Smad5, Sumo2, Pnpla6, Tmed2, Tbx4

## Delayed Estrous Cycle MP:0009008
Genes: Chd7, Lepr, Polr3h, Gata4, Magel2, Rora

## Delayed Heart Looping MP:0009328
Genes: Kif3a, Tal1, Fhod3, Gata4, Pkn2, Ptprj, Foxo1, Tbx3

## Delayed Inner Ear Development MP:0004664
Genes: Duox2, Tpo, Thrb, Pax8, Igf1, Gata3

## Delayed Limb Development MP:0012531
Genes: Mbd4, Por, Casc3, Ift122, Brd7, Megf8, Gcn1

## Delayed Male Fertility MP:0008975
Genes: Ghr, Akap12, Fshr, Inhba, Fhl5, Acvr2a, Alk

## Dermal Cyst MP:0001247
Genes: Polb, Porcn, Rxra, Vdr, Hr, Ptch1, Dsc1

## Dermal-Epidermal Separation MP:0011160
Genes: Dsp, Lamb3, Itgb4, Col7a1, Lamc2, Plec, Ahdc1, TP63

## Detached Tectorial Membrane MP:0003150
Genes: Otoa, Thrb, Myo6, Espn, Mcoln3, Tecta


Collection: MGI Mammalian Phenotype Level 4 2024
